# CEBALID Syndrome

Organism: Homo sapiens
Source: Rat Genome Database disease ontology annotations
Evidence codes: IAGP association of genotype and phenotype

A complex developmental disorder characterized by global developmental delay, variably impaired intellectual development, and craniofacial and structural brain abnormalities. Brain imaging shows crowding of the posterior fossa, including rhombencephalosynapsis (partial or complete loss of the cerebellar vermis with fusion of the cerebellar hemispheres), as well as perisylvian polymicrogyria and cerebellar hypoplasia/dysplasia.

Genes annotated directly (2):
- MN1 (MN1 proto-oncogene, transcriptional regulator): IAGP from ClinVar; IAGP from OMIM; IAGP from ClinVar PMID:25741868; 3 more
- MTOR (mechanistic target of rapamycin kinase): IAGP from ClinVar; IAGP from ClinVar PMID:17360675; IAGP from ClinVar PMID:22729223; 3 more

Identifier: DOID:9000547
Synonyms: CEBALID; craniofacial defects, dysmorphic ears, structural brain abnormalities, expressive language delay, and impaired intellectual development; MCTT; MN1 C-terminal truncation syndrome
Parent terms: is a Neurodevelopmental Disorders; is a Craniofacial Abnormalities
